GAD Gene-Disease Associations
Organism: Homo sapiens
Source: Harmonizome
Gene-disease associations curated from genetic association studies

IL10, TNF (lupus erythematosus, discoid; lupus erythematosus, systemic; systemic lupus erythematosus; disease cluster belonging to disease group immune (Genetic Association Database))
ACE, AGTR1 (increased vascular reactivity; disease cluster belonging to disease group cardiovascular (Genetic Association Database))
F2, F5 (thrombosis; venous thromboembolism; disease cluster belonging to disease group cardiovascular (Genetic Association Database))
MTHFR (osteoporosis; osteoporosis, postmenopausal; spinal fractures; disease cluster belonging to disease group metabolic (Genetic Association Database))
GSTP1 (leukopenia; urologic neoplasms; disease cluster belonging to disease group cancer (Genetic Association Database))
TP53 (chromosome aberrations; intestinal neoplasms; lymphoma; lymphoma, b-cell, marginal zone; disease cluster belonging to disease group cancer (Genetic Association Database))
CNTF (early onset of multiple sclerosis.; disease cluster belonging to disease group immune (Genetic Association Database))
PTCH1, PTCH2 (keratocystic odontogenic tumors; disease cluster belonging to disease group cancer (Genetic Association Database))
ADH1B (alcohol-related disorders; alcoholism; disease cluster belonging to disease group chemdependency (Genetic Association Database))
CYBA (nadph oxidase; disease cluster belonging to disease group other (Genetic Association Database))
HLA-DRB1, LTA, TNF (pancreatitis; septic shock; shock, septic; disease cluster belonging to disease group infection (Genetic Association Database))
MTHFR (hyperhomocysteinemia; peripheral vascular diseases; disease cluster belonging to disease group metabolic (Genetic Association Database))
AHSG (calcinosis; vascular diseases; disease cluster belonging to disease group unknown (Genetic Association Database))
BRCA1, BRCA2 (breast neoplasms; ovarian neoplasms; pancreatic neoplasms; disease cluster belonging to disease group cancer (Genetic Association Database))
APOE (aphasia; brain ischemia; cardiovascular diseases; cerebral hemorrhage; stroke; disease cluster belonging to disease group neurological (Genetic Association Database))
CBFB (acute myelogenous leukemia-m4; disease cluster belonging to disease group cancer (Genetic Association Database))
RET (carcinoma, medullary; neoplasm metastasis; thyroid neoplasms; disease cluster belonging to disease group cancer (Genetic Association Database))
PROC (hereditary protein c deficiency; disease cluster belonging to disease group other (Genetic Association Database))
ARHGEF10L, PADI4, PADI6, RCC2, RHOU (basal cell carcinoma (cutaneous); disease cluster belonging to disease group cancer (Genetic Association Database))
BRCA1, BRCA2 (fallopian tube neoplasms; precancerous conditions; disease cluster belonging to disease group cancer (Genetic Association Database))
HLA-A, HLA-B, HLA-DRB1 (lupus erythematosus, cutaneous; photosensitivity disorders; disease cluster belonging to disease group immune (Genetic Association Database))
BRCA1 (adenoma, pleomorphic; salivary gland neoplasms; disease cluster belonging to disease group cancer (Genetic Association Database))
CRP (intracranial arteriosclerosis; ischemic attack, transient; myocardial infarction; recurrence; stroke; disease cluster belonging to disease group cardiovascular (Genetic Association Database))
RNF212, SPON2 (recombination rate (males); disease cluster belonging to disease group other (Genetic Association Database))
HLA-DQB1, HLA-DRB1, LTA, TAP1, TNF (diabetes, type 1; measles; disease cluster belonging to disease group immune (Genetic Association Database))
APOA1, APOA4, APOC3, LRP1 (cholesterol; cholesterol, hdl; cholesterol, ldl; disease cluster belonging to disease group metabolic (Genetic Association Database))
OPTN (open-angle glaucoma; A glaucoma characterized by optic nerve damage resulting in progressive loss of visual field and increased pressure in the eye due to trabecular blockage. (Human Disease Ontology, DOID_1067))
APOE (apoplexy; cardiovascular diseases; ischemia; stroke; vascular diseases; disease cluster belonging to disease group cardiovascular (Genetic Association Database))
ABCA1 (cerebral infarction; dementia; hypoalphalipoproteinemias; intracranial arteriosclerosis; intracranial thrombosis; disease cluster belonging to disease group cardiovascular (Genetic Association Database))
IL6 (body weight; cardiovascular diseases; diabetes mellitus; disease cluster belonging to disease group cardiovascular (Genetic Association Database))
